# Rheumatoid Arthritis

Organism: Homo sapiens
Source: miEAA, HMDD precursor

microRNAs (60):
- hsa-mir-106a
- hsa-mir-122
- hsa-mir-124-1
- hsa-mir-124-2
- hsa-mir-124-3
- hsa-mir-125a
- hsa-mir-126
- hsa-mir-132
- hsa-mir-139
- hsa-mir-140
- hsa-mir-142
- hsa-mir-146a
- hsa-mir-149
- hsa-mir-150
- hsa-mir-155
- hsa-mir-15a
- hsa-mir-16-1
- hsa-mir-16-2
- hsa-mir-17
- hsa-mir-188
- hsa-mir-18a
- hsa-mir-19a
- hsa-mir-19b-1
- hsa-mir-19b-2
- hsa-mir-203a
- hsa-mir-204
- hsa-mir-20a
- hsa-mir-21
- hsa-mir-210
- hsa-mir-214
- hsa-mir-219a-2
- hsa-mir-22
- hsa-mir-221
- hsa-mir-222
- hsa-mir-223
- hsa-mir-23a
- hsa-mir-26b
- hsa-mir-27a
- hsa-mir-296
- hsa-mir-298
- hsa-mir-29a
- hsa-mir-338
- hsa-mir-342
- hsa-mir-346
- hsa-mir-34a
- hsa-mir-363
- hsa-mir-3925
- hsa-mir-451a
- hsa-mir-4634
- hsa-mir-4764
- hsa-mir-498
- hsa-mir-499a
- hsa-mir-532
- hsa-mir-573
- hsa-mir-650
- hsa-mir-708
- hsa-mir-760
- hsa-mir-92a-1
- hsa-mir-96
- hsa-mir-98
